GO term: negative regulation of receptor signaling pathway via STAT
Species: Rattus norvegicus
Database: Gene Ontology annotations
Description: Any process that stops, prevents or reduces the frequency, rate or extent of receptor signaling via STAT.
Identifier: GO:1904893
Synonyms: down regulation of kinase activated-STAT cascade; down regulation of kinase-STAT cascade; down regulation of STAT cascade; down regulation of STAT signalling pathway; down-regulation of kinase activated-STAT cascade; down-regulation of kinase-STAT cascade
Parent terms: is a negative regulation of signal transduction; is a regulation of receptor signaling pathway via STAT
Regulates: negatively regulates cell surface receptor signaling pathway via STAT
Child terms with annotated genes: negative regulation of receptor signaling pathway via JAK-STAT (29)
Aspect: biological process
Evidence codes: ISO sequence orthology

Genes annotated directly (3):
- Pparg (peroxisome proliferator-activated receptor gamma): acts upstream of, ISO
- Mir125a (microRNA 125a): acts upstream of, ISO
- Ggnbp2 (gametogenetin binding protein 2): acts upstream of or within, ISO

Genes annotated directly: involved in, ISO (11):
- Clec12b (C-type lectin domain family 12, member B)
- Mir125b1 (microRNA 125b-1)
- Mir125b2 (microRNA 125b-2)
- Mir340 (microRNA 340)
- Mir340-2 (microRNA mir-340-2)
- Mir874 (microRNA 874)
- Mir99a (microRNA 99a)
- Mirlet7c-1 (microRNA let-7c)
- Mirlet7c-2 (microRNA let-7a-3)
- Ptprt (protein tyrosine phosphatase, receptor type, T)
- Sh2b3 (SH2B adaptor protein 3)

Further genes annotated to more specific terms (28):
Adipor1, Bcl3, Cav1, Cish, Dab1, Gbp7, Hgs, Hmga2, Leprot, Mir146a, Mir9-1, Mir9-2, Mir9-3, Neurod1, Nf2, Pias1, Pias2, Pias3, Pias4, Ptpn2, Ptprc, Ptprd, Sac3d1, Socs1, Socs2,
Socs3, Tbx1, Vhl
